Aortic supravalvular stenosis
Homo sapiens, Enrichr library Rare Diseases AutoRIF Gene Lists

Set type: genes associated with a disease
Resource: https://amp.pharm.mssm.edu/geneshot/

Genes (236):
ABCC6, ABHD11, ABR, ACE, ACR, ADORA1, AGA, ANG, APC, APCS, APOE, APP, ARC, ATM, ATR, AUTS2, AVP, BAD, BAZ1A, BAZ1B, BCL2, BCL7A, BCL7B, BCL7C, BDNF,
BMP2, BMP4, BMPR1B, BMPR2, BRCA1, BRCA2, BTK, BUD23, C3, C6, CA1, CA3, CAD, CALN1, CARS1, CCS, CDKN2A, CFDP1, CFTR, CHAT, CIT, CLDN3, CLDN4, CLIP2, COMT,
CPD, CPE, CPM, CRH, CRP, CTCF, CTH, CYP24A1, CYP27B1, DLG4, DLX2, DNMT1, DPP8, DSTN, EDA, EFS, EIF4H, ELN, EPHA4, ERBB2, F2, FAS, FAU, FBLN5, FBN1,
FES, FGG, FH, FKBP6, FMR1, FOS, FOXH1, FOXP3, FZD10, FZD3, FZD4, FZD9, GABRA1, GAL, GALNT17, GAN, GATA4, GCK, GHRH, GLI1, GLI2, GSC, GTF2I, GTF2IP1, GTF2IRD1,
GTF2IRD2, HAPSTR1, HDAC1, HEY1, HIP1, HNF1A, HOXC8, HSPB1, IDS, IL10, INA, ITGB8, ITPA, KCNH2, KDM1A, KIN, KIT, KY, LARS1, LARS2, LAT2, LBH, LDLR, LGALS3, LHX2,
LIMK1, LUM, MAF, MAGI2, MAL, MARCO, MCPH1, MECP2, METTL27, MLX, MLXIPL, MMP2, MMP7, MMP9, MNT, MOG, MOS, MPG, MSN, MTOR, MVP, MYC, MYF6, MYH11, MYOG,
NCF1, NES, NF1, NGF, NIF3L1, NKX2-5, NMS, NODAL, NOP2, NOS1, NOTCH1, NRXN1, NSD1, NSUN5, NUCLEOLIN, PAX2, PAX7, PCNA, PIK3R1, PIP, PMP22, PMS2, POLE, POMC, POU3F3,
POU5F1, PRRX2, PSD, PTH, PTK2, RAN, RB1, RCC1, RCC2, REN, RET, RFC2, RHD, RHOA, RPA1, RUNX1, RUNX2, SCD, SCN5A, SEC23A, SERPINA1, SHH, SHOX, SKI, SMAD2,
SMAD3, SMAD5, SMARCA1, SMARCA2, SMARCA4, SMARCA5, SMCHD1, SMS, SOS1, SOX2, SRI, SRY, STAG3, STAR, STX1A, TBL2, TCF3, TF, TGFB1, TIMP1, TIMP2, TNN, TPM3, TRH, TRIM50,
TRIM73, TRIM74, TRIO, TRPC3, UGT1A1, USP7, VDR, VPS37D, WNT1, YWHAG, ZNF24
